Organism: Homo sapiens
Source: Rat Genome Database Pathway Ontology annotations
Evidence codes: ISO sequence orthology; TAS traceable author statement

Genes annotated directly (15):
- RPE65 (retinoid isomerohydrolase RPE65): TAS PMID:21447403; ISO PMID:21785167
- RBP1 (retinol binding protein 1): TAS PMID:21447403
- RDH11 (retinol dehydrogenase 11): TAS PMID:21447403
- RDH8 (retinol dehydrogenase 8): TAS PMID:21447403
- RBP3 (retinol binding protein 3): TAS PMID:21447403
- ABCA4 (ATP binding cassette subfamily A member 4): TAS PMID:21447403
- RDH10 (retinol dehydrogenase 10): TAS PMID:21447403
- LRAT (lecithin retinol acyltransferase): TAS PMID:21447403
- RDH12 (retinol dehydrogenase 12): TAS PMID:21447403
- RDH5 (retinol dehydrogenase 5): TAS PMID:21447403
- OPN1SW (opsin 1, short wave sensitive): TAS PMID:21704730
- RHO (rhodopsin): TAS PMID:21704730
- OPN1MW (opsin 1, medium wave sensitive): TAS PMID:21704730
- RLBP1 (retinaldehyde binding protein 1): TAS PMID:20188572
- OPN1LW (opsin 1, long wave sensitive): TAS PMID:21704730

Pathway: retinoid cycle metabolic pathway
The series of reactions involved in the regeneration of the visual chromophore 11-cis retinal from the all-trans retinal released from the light -activated rhodopsin.
Identifier: PW:0001005
Synonyms: visual cycle metabolic pathway
Parent terms: is a retinoid metabolic pathway
Child terms with annotated genes: altered retinoid cycle metabolic pathway (6)
